autosomal dominant nonsyndromic deafness 9
Mus musculus, Alliance of Genome Resources disease annotations

An autosomal dominant nonsyndromic deafness that is characterized by postlingual onset in the second decade with high frequency progressive hearing loss and has material basis in mutation in the COCH gene on chromosome 14q12.

Identifier: DOID:0110593
Synonyms: autosomal dominant deafness 9; AUTOSOMAL DOMINANT NONSYNDROMIC HEARING LOSS 9; DFNA9
Parent terms: is a autosomal dominant nonsyndromic deafness
Evidence codes: IEA electronic annotation; TAS traceable author statement

Associated genes (1):
- Coch (cochlin): implicated, TAS (Coch<tm1Mrtn>) PMID:21073934; TAS (Coch<tm1Mrtn>) PMID:18697796 | implicated via orthology, IEA based on COCH (Hsa)
